# reproductive system development variant

Organism: Caenorhabditis elegans
Source: WormBase phenotype annotations
Further genes annotated only to more specific terms: 1738

Any variation in the progression of the reproductive system over time, from its formation to its mature state compared to control.

Genes whose perturbation gives this phenotype (11):
- rle-1 (Regulation of longevity by E3 ubiquitin-protein ligase): (allele) WBPaper00029081
- fat-5 (Delta(9)-fatty-acid desaturase fat-5): (RNAi) WBPaper00031804
- elac-2 (Zinc phosphodiesterase ELAC protein 2 homolog;ribonuclease Z): (RNAi) WBPaper00006401
- ceh-20 (Homeobox protein ceh-20): (allele) WBPaper00028766
- elo-2 (Long chain fatty acid elongase 2): (RNAi) WBPaper00031804
- him-1 (Structural maintenance of chromosomes protein 1): (allele) WBPaper00000179
- spg-7 (AFG3-like protein spg-7): (RNAi) WBPaper00041370
- epi-1 (Laminin-like protein epi-1): (allele) WB:WBVar01473875
- lin-39 (Homeobox protein lin-39): (allele) WBPaper00028766
- fat-6 (Delta(9)-fatty-acid desaturase fat-6): (RNAi) WBPaper00031804
- par-3 (PDZ domain-containing protein;Partitioning defective protein 3): (RNAi) WBPaper00024262

Identifier: WBPhenotype:0000624
Parent terms: is a organ system development variant
Child terms with annotated genes: vulva uterus connection defective (28); no uterus (1); copulatory structure development variant (15); sexual maturation defective (1); sex muscle development variant (15); feminization of XX and XO animals (26); gonad migration variant (84); gonad development variant (513); vulva development variant (371); gametogenesis variant (1319); uterine vulval cell development variant (2); fewer eggs in utero (5); hook development variant (5)
